Organism: Mus musculus
Source: Mouse Genome Informatics, Mammalian Phenotype annotations of single-gene genotypes

Genes whose perturbation gives this phenotype (2):
- Cacng2 (calcium channel, voltage-dependent, gamma subunit 2): Cacng2<stg>/Cacng2<stg> PMID:20547132
- Slc17a6 (solute carrier family 17 (sodium-dependent inorganic phosphate cotransporter), member 6): Slc17a6<tm1.1Kldr>/Slc17a6<tm1.1Kldr> PMID:17122055

Phenotype: absence of AMPA-mediated synaptic currents
absence of a measured amplitude, current density or response to stimulation of NMDA receptors
Identifier: MP:0011001
Parent terms: is a abnormal AMPA-mediated synaptic currents
